Relations of Homo sapiens FAT3 in curated interaction databases, through Pathway Commons

FAT3 interacts with ADAMTS13 (BioGRID) [PMID 33961781]; AKT2 (IntAct/BioGRID) [PMID 28514442]; B4GALT2 (BioGRID) [PMID 33961781]; C16orf46 (IntAct/BioGRID) [PMID 28514442, 33961781]; C1orf115 (BioGRID) [PMID 33961781]; C2CD4A (BioGRID) [PMID 33961781]; C2CD4B (BioGRID) [PMID 33961781]; CARD16 (BioGRID) [PMID 33961781]; CBX6 (BioGRID) [PMID 33961781]; CC2D1B (BioGRID) [PMID 33961781]; CD160 (BioGRID) [PMID 33961781]; CLBA1 (IntAct/BioGRID) [PMID 28514442]; COL20A1 (BioGRID) [PMID 33961781]; COMMD2 (IntAct/BioGRID) [PMID 28514442, 33961781]; CX3CL1 (BioGRID) [PMID 33961781]; DCANP1 (BioGRID) [PMID 33961781]; DCDC1 (BioGRID) [PMID 33961781]; DCDC2B (IntAct/BioGRID) [PMID 28514442, 33961781]; DDX39A (IntAct/BioGRID) [PMID 26186194, 28514442]; DKKL1 (IntAct/BioGRID) [PMID 28514442, 33961781]; DTWD2 (BioGRID) [PMID 26186194]; DTX4 (BioGRID) [PMID 33961781]; DUX3 (BioGRID) [PMID 33961781]; DUXAP10 (BioGRID) [PMID 33961781]; FAM218A (BioGRID) [PMID 33961781].
FAT3 interacts with FBXO10 (BioGRID) [PMID 33961781]; HPRT1 (BioGRID) [PMID 22939629]; IL17RE (IntAct/BioGRID) [PMID 28514442]; LGALS1 (BioGRID) [PMID 33961781]; LINC01588 (BioGRID) [PMID 33961781]; LINC02694 (BioGRID) [PMID 33961781]; NAT8L (BioGRID) [PMID 26186194]; NUP210P1 (BioGRID) [PMID 33961781]; ODAPH (IntAct/BioGRID) [PMID 28514442]; PDGFB (IntAct/BioGRID) [PMID 28514442, 33961781]; PER3 (BioGRID) [PMID 33961781]; PPIAL4G (IntAct/BioGRID) [PMID 28514442, 33961781]; PSG1 (IntAct/BioGRID) [PMID 28514442, 33961781]; PTP4A3 (BioGRID) [PMID 33961781]; RBPJL (BioGRID) [PMID 33961781]; RPL23 (BioGRID) [PMID 33961781]; RPL28 (IntAct/BioGRID) [PMID 28514442]; RPS14P3 (BioGRID) [PMID 33961781]; RRM2 (IntAct/BioGRID) [PMID 26186194, 28514442, 33961781]; RYK (BioGRID) [PMID 21875946, 33961781]; SIRT6 (IntAct/BioGRID) [PMID 28514442]; SOCS1 (BioGRID) [PMID 33961781]; SOCS7 (BioGRID) [PMID 33961781]; SPATA4 (BioGRID) [PMID 33961781]; SPSB4 (BioGRID) [PMID 33961781].
FAT3 interacts with SSX6P (BioGRID) [PMID 33961781]; TCF15 (BioGRID) [PMID 33961781]; TMEM132E-DT (BioGRID) [PMID 26186194]; TRIM66 (BioGRID) [PMID 31753913]; TRMU (BioGRID) [PMID 33961781]; UCN3 (BioGRID) [PMID 33961781]; USP7 (BioGRID) [PMID 36243803]; XAGE1A (IntAct/BioGRID) [PMID 28514442]; XAGE1B (IntAct/BioGRID) [PMID 28514442]; XCL1 (IntAct/BioGRID) [PMID 28514442]; ZBBX (IntAct/BioGRID) [PMID 28514442, 33961781].